Set: Human papillomavirus type 128 E1 (gene: E1)
Species: Homo sapiens
Database: Enrichr library Virus-Host PPI P-HIPSTer 2020
Set type: human proteins that interact, or are predicted to interact, with a virus or viral protein
Resource: http://phipster.org/

Genes (27):
- APP (amyloid beta precursor protein)
- ATM (ATM serine/threonine kinase)
- BRCA1 (BRCA1 DNA repair associated)
- CTNNB1 (catenin beta 1)
- ELAVL1 (ELAV like RNA binding protein 1)
- FN1 (fibronectin 1)
- GRB2 (growth factor receptor bound protein 2)
- NPM1 (nucleophosmin 1)
- RB1 (RB transcriptional corepressor 1)
- RBL1 (RB transcriptional corepressor like 1)
- SRC (SRC proto-oncogene, non-receptor tyrosine kinase)
- STAT1 (signal transducer and activator of transcription 1)
- SUMO1 (small ubiquitin like modifier 1)
- TAP2 (transporter 2, ATP binding cassette subfamily B member)
- TARS1 (threonyl-tRNA synthetase 1)
- TERF1 (telomeric repeat binding factor 1)
- TERF2 (telomeric repeat binding factor 2)
- TK1 (thymidine kinase 1)
- TRIM28 (tripartite motif containing 28)
- VCAM1 (vascular cell adhesion molecule 1)
- VCP (valosin containing protein)
- YWHAB (tyrosine 3-monooxygenase/tryptophan 5-monooxygenase activation protein beta)
- YWHAE (tyrosine 3-monooxygenase/tryptophan 5-monooxygenase activation protein epsilon)
- YWHAG (tyrosine 3-monooxygenase/tryptophan 5-monooxygenase activation protein gamma)
- YWHAH (tyrosine 3-monooxygenase/tryptophan 5-monooxygenase activation protein eta)
- YWHAQ (tyrosine 3-monooxygenase/tryptophan 5-monooxygenase activation protein theta)
- YWHAZ (tyrosine 3-monooxygenase/tryptophan 5-monooxygenase activation protein zeta)
